Organism: Rattus norvegicus
Source: Gene Ontology annotations
Aspect: biological process
Evidence codes: IEA electronic annotation; ISO sequence orthology

Genes annotated directly (4):
- Sall1 (spalt-like transcription factor 1): involved in, ISO
- Rps6ka6 (ribosomal protein S6 kinase A6): involved in, ISO
- Cer1 (cerberus 1, DAN family BMP antagonist): involved in, IEA; ISO
- Tp63 (tumor protein p63): acts upstream of or within, ISO

GO term: negative regulation of mesoderm development
Any process that stops, prevents or reduces the frequency, rate or extent of mesoderm development.
Identifier: GO:2000381
Parent terms: is a negative regulation of developmental process; is a regulation of mesoderm development
Regulates: negatively regulates mesoderm development
